# ZNF705A (zinc finger protein 705A)

Organism: Homo sapiens
Source: ChEA3 tissue library, ovary
Content: genes co-expressed with the factor in samples of this tissue

Co-expressed genes (300):
OR4K15, RP11-119D9.4, OR56B1, KIR3DL2, BMS1P11, LALBA, OR2L5, CABS1, RSPO2, RP11-419L20.2, IL36B, DEFB104A, OR2M2, BPIFB6, OR4G2P, PRAMEF10, DNASE2B, OR6Y1, ACCSL, CFAP141, BTG4, CTD-3187F8.12, DEFB104B, DEFB116, CTD-2132H18.5,
OR52E2, UOX, OR2AK2, OR2T27, IL9, TRGJ1, TRGJ2, SEMG2, TRIM64C, OR10H4, OR2W1, OR4X2, TRIM43B, SPDYE7P, SPATA16, GPX5, SLC15A5, GABRR3, ADAD1, ENTHD1, OR1L1, OR51K1P, OR4K8P, BMS1P3, OR5BS1,
OR56B4, CXorf51B, CIMIP6, AWAT1, TARDBPP2, UBTFL7, OR10Z1, ERVV-1, DEFB115, PRAMEF31P, CCDC63, OR52A5, DGAT2L6, RHAG, OR4N3P, OR4C13, CHIA, GPR139, OR56A5, OR10J2P, GSTA7P, TPTE2P3, OR2M4, OR51G1, RP11-439M15.1,
CTD-2114J12.1, OR4F21, RP11-652G5.2, OR2L2, CCDC196, TOX4P1, SPANXN4, OR4F4, TCP11X3P, ST13P12, CCNYL3, AC125634.1, RIT2, DEFB121, DEFB108B, OR2T1, KCNK18, OR6C3, SLC26A3, CPO, TRIM51CP, OR6C75, OR51A7, CR1L, OR51B6,
DEFB119, HNRNPCL2, OR52J3, OR2T6, RP11-754I20.3, OR10A5, KIR3DL3, PRAMEF33, BPIFC, TOPAZ1, CYLC1, OR1L8, OR4H12P, OR56B2, IFNA4, ZNF705CP, KIR2DP1, UBTFL5, PTPN20CP, OR1E2, GOLGA8F, TMPRSS11F, OR2H1, OR6M1, SPINT4,
KIR3DP1, ZC2HC1B, OR4C5, PRAMEF6, RP13-157F18.2, CTD-2299I21.1, TRIM53CP, OR6K6, ZNF840P, OR4K2, ZNF705B, KIR3DL1, SPO11, OR4M1, OR1D2, OR10J3, FABP9, RP11-1396O13.14, OR4B1, SEMG1, OR1D5, SMG1P6, DDX4, OR2T4, ZNF733P,
NOX3, PPIAL4F, RP11-632K20.2, OCM2, OR2L13, LRRC72, TCP11X1, TRIM51DP, FAM106C, CH17-262O2.2, TSBP1, OPN5, OR6N2, PZP2P, RP11-163O19.10, LRRC53, C1orf94, PRAMEF22, RP11-56P9.11, OR4N2, OR5H7P, LACRT, POTEB, RP11-216M21.8, DEFB109B,
TNP1, PGLYRP3, PRAMEF4, OR1L4, FRG2EP, GPRC6A, OR52B1P, IFNA10, DEFB110, SPAM1, HNRNPCL3, RP11-163O19.16, ZNF285CP, ELSPBP1, DEFB108A, RFX6, OR51H1, KRTAP20-3, EI24P2, TRIM49C, PSKH2, TCP11X2, OTOL1, OR4C3, RP11-114H24.2,
OR2T2, FRMPD2B, OR8B12, SLC26A5, OR51M1, DEFB106B, OR2J3, KIR2DL2, SSU72L3, TRIM77BP, OR4K11P, CH17-264B6.4, GJA10, OR14I1, UGT2B24P, RP4-801G22.2, DEFB107B, RP11-166N6.1, TRGJP2, SLC22A24, OR51F2, OR12D1, SPDYE22P, OR4X1, OR6C4,
RP11-597K23.1, WFDC9, SPZ1, OR10T2, NF1P2, PLCZ1, OR52I2, OR8A1, OR5H1, SLC6A5, OVCH1, CCDC175, TAS2R9, NPIPB9, SPAG11A, KRTAP11-1, UGT2B28, GOLGA6D, OR2M3, OR6K2, GOLGA8DP, INTS4P2, LCE6A, ANKRD30BP1, TRIM51JP,
AC079395.1, ZP2, SAXO1, SATL1, OR52D1, OR2T7, OR2T33, MAS1L, PRAMEF15, OR10A7, UGT2B25P, NBPF7P, GOLGA6B, SPRR4, MUC12, SPANXN3, LINC03052, PPIAL4E, SLC25A31, KIR2DS3, GUCY2F, AC004980.8, OR10J1, LGALS16, ADAM7,
NF1P10, KRTAP21-1, RP1-321E8.5, RP11-481N16.1, MYO1H, RP11-137P24.5, TRIM42, SMR3A, RP11-368J21.3, GLT6D1, OR4C10P, OR2G6, PLPPR1, CDH12P2, PRAMEF25, CLCA3P, OR7E145P, TRIM51G, SPATA22, AC104389.32, CNTN6, OR4K1, IL22, WDR64, PSG11
